Organism: Homo sapiens
Source: Enrichr library Rummagene signatures
Set type: gene sets mined from supplementary tables of open-access papers
Resource: https://rummagene.com/

Labelled down (54):
- SFPQ (splicing factor proline and glutamine rich)
- NCOA4 (nuclear receptor coactivator 4)
- SKP1 (S-phase kinase associated protein 1)
- SNCA (synuclein alpha)
- LUC7L2 (LUC7 like 2, pre-mRNA splicing factor)
- LBH (LBH regulator of Wnt signaling pathway)
- MECP2 (methyl-CpG binding protein 2)
- XRCC6 (X-ray repair cross complementing 6)
- NR1H4 (nuclear receptor subfamily 1 group H member 4)
- SETD7 (SET domain containing 7, histone lysine methyltransferase)
- PSMD3 (proteasome 26S subunit, non-ATPase 3)
- TRIM9 (tripartite motif containing 9)
- OVOL1 (ovo like transcriptional repressor 1)
- ZBTB7A (zinc finger and BTB domain containing 7A)
- SAV1 (salvador family WW domain containing protein 1)
- SIX2 (SIX homeobox 2)
- YAP1 (Yes1 associated transcriptional regulator)
- HSF1 (heat shock transcription factor 1)
- JUN (Jun proto-oncogene, AP-1 transcription factor subunit)
- PTPN22 (protein tyrosine phosphatase non-receptor type 22)
- SZT2 (SZT2 subunit of KICSTOR complex)
- ZC3H12A (zinc finger CCCH-type containing 12A)
- TCF3 (transcription factor 3)
- PRLR (prolactin receptor)
- MNT (MAX network transcriptional repressor)
- NFKB2 (nuclear factor kappa B subunit 2)
- ZNF207 (zinc finger protein 207)
- SSB (small RNA binding exonuclease protection factor La)
- RHOG (ras homolog family member G)
- PBX1 (PBX homeobox 1)
- SLC9A1 (solute carrier family 9 member A1)
- SCRT2 (scratch family transcriptional repressor 2)
- RTF1 (RTF1 homolog, Paf1/RNA polymerase II complex component)
- PSMB10 (proteasome 20S subunit beta 10)
- TRIM32 (tripartite motif containing 32)
- NPNT (nephronectin)
- SEPHS2 (selenophosphate synthetase 2)
- ZNF205 (zinc finger protein 205)
- PRRX1 (paired related homeobox 1)
- RBM14 (RNA binding motif protein 14)
- SMARCA4 (SWI/SNF related BAF chromatin remodeling complex subunit ATPase 4)
- TRPV4 (transient receptor potential cation channel subfamily V member 4)
- PRKRA (protein activator of interferon induced protein kinase EIF2AK2)
- JUP (junction plakoglobin)
- RAB27A (RAB27A, member RAS oncogene family)
- SPPL3 (signal peptide peptidase like 3)
- NEUROD1 (neuronal differentiation 1)
- WWC1 (WW and C2 domain containing 1)
- POLR2A (RNA polymerase II subunit A)
- RBM14-RBM4 (RBM14-RBM4 readthrough)
- PRDM16 (PR/SET domain 16)
- PAWR (pro-apoptotic WT1 regulator)
- TAPBP (TAP binding protein)
- SAFB (scaffold attachment factor B)

Gene list: PMC6547541-13059 2019 1713 MOESM2 ESM.xlsx-Betw DN-Unnamed 60
Study: PMC6547541
